Organism: Homo sapiens
Source: Enrichr library Virus-Host PPI P-HIPSTer 2020
Set type: human proteins that interact, or are predicted to interact, with a virus or viral protein
Resource: http://phipster.org/

Genes (59):
- HSPA4 (heat shock protein family A (Hsp70) member 4)
- BRCA1 (BRCA1 DNA repair associated)
- CTNNB1 (catenin beta 1)
- LYN (LYN proto-oncogene, Src family tyrosine kinase)
- PKM (pyruvate kinase M1/2)
- YWHAB (tyrosine 3-monooxygenase/tryptophan 5-monooxygenase activation protein beta)
- YWHAZ (tyrosine 3-monooxygenase/tryptophan 5-monooxygenase activation protein zeta)
- VCP (valosin containing protein)
- EZR (ezrin)
- STAT3 (signal transducer and activator of transcription 3)
- NPM1 (nucleophosmin 1)
- TRIM28 (tripartite motif containing 28)
- CBX5 (chromobox 5)
- GRB2 (growth factor receptor bound protein 2)
- YWHAQ (tyrosine 3-monooxygenase/tryptophan 5-monooxygenase activation protein theta)
- EP300 (EP300 lysine acetyltransferase)
- PFAS (phosphoribosylformylglycinamidine synthase)
- YWHAG (tyrosine 3-monooxygenase/tryptophan 5-monooxygenase activation protein gamma)
- SQSTM1 (sequestosome 1)
- SUMO2 (small ubiquitin like modifier 2)
- SPTBN5 (spectrin beta, non-erythrocytic 5)
- AHCY (adenosylhomocysteinase)
- FN1 (fibronectin 1)
- YWHAH (tyrosine 3-monooxygenase/tryptophan 5-monooxygenase activation protein eta)
- HGS (hepatocyte growth factor-regulated tyrosine kinase substrate)
- RBL1 (RB transcriptional corepressor like 1)
- UBC (ubiquitin C)
- EGFR (epidermal growth factor receptor)
- SPTBN2 (spectrin beta, non-erythrocytic 2)
- SPTB (spectrin beta, erythrocytic)
- FYN (FYN proto-oncogene, Src family tyrosine kinase)
- SPTA1 (spectrin alpha, erythrocytic 1)
- MSN (moesin)
- UBD (ubiquitin like modifier D)
- APP (amyloid beta precursor protein)
- RBL2 (RB transcriptional corepressor like 2)
- MLH1 (mutL homolog 1)
- CSNK2A1 (casein kinase 2 alpha 1)
- CHRNB1 (cholinergic receptor nicotinic beta 1 subunit)
- BAIAP2L1 (BAR/IMD domain containing adaptor protein 2 like 1)
- NCK1 (NCK adaptor protein 1)
- UIMC1 (ubiquitin interaction motif containing 1)
- B2M (beta-2-microglobulin)
- ESR1 (estrogen receptor 1)
- VCAM1 (vascular cell adhesion molecule 1)
- RB1 (RB transcriptional corepressor 1)
- HSPA8 (heat shock protein family A (Hsp70) member 8)
- STAT1 (signal transducer and activator of transcription 1)
- PSMD4 (proteasome 26S subunit ubiquitin receptor, non-ATPase 4)
- HSPA5 (heat shock protein family A (Hsp70) member 5)
- SUMO1 (small ubiquitin like modifier 1)
- BCAR1 (BCAR1 scaffold protein, Cas family member)
- GSK3B (glycogen synthase kinase 3 beta)
- BAG3 (BAG cochaperone 3)
- PXN (paxillin)
- MACF1 (microtubule actin crosslinking factor 1)
- CDK2 (cyclin dependent kinase 2)
- ELAVL1 (ELAV like RNA binding protein 1)
- ARRB2 (arrestin beta 2)

Set: Human coronavirus OC43 Orf1ab (gene: orf1ab)
